Organism: Mus musculus
Source: Alliance of Genome Resources disease annotations
Evidence codes: IEA electronic annotation

Associated genes (18):
- Hif1a (hypoxia inducible factor 1, alpha subunit): marker via orthology, IEA based on HIF1A (Hsa)
- Tlr4 (toll-like receptor 4): marker via orthology, IEA based on TLR4 (Hsa)
- Vegfa (vascular endothelial growth factor A): marker via orthology, IEA based on VEGFA (Hsa)
- Mmp1a (matrix metallopeptidase 1a (interstitial collagenase)): marker via orthology, IEA based on MMP1 (Hsa)
- Il1a (interleukin 1 alpha): marker via orthology, IEA based on IL1A (Hsa)
- Icam1 (intercellular adhesion molecule 1): marker via orthology, IEA based on ICAM1 (Hsa)
- Trp53 (transformation related protein 53): marker via orthology, IEA based on TP53 (Hsa)
- Tnf (tumor necrosis factor): marker via orthology, IEA based on TNF (Hsa)
- Il6 (interleukin 6): marker via orthology, IEA based on IL6 (Hsa)
- Rela (Rela proto-oncogene, NFKB subunit): marker via orthology, IEA based on RELA (Hsa)
- Tlr2 (toll-like receptor 2): marker via orthology, IEA based on TLR2 (Hsa)
- Fgf2 (fibroblast growth factor 2): marker via orthology, IEA based on FGF2 (Hsa)
- Il2 (interleukin 2): implicated via orthology, IEA based on IL2 (Hsa)
- Mmp1b (matrix metallopeptidase 1b (interstitial collagenase)): marker via orthology, IEA based on MMP1 (Hsa)
- Il1r1 (interleukin 1 receptor, type I): marker via orthology, IEA based on IL1R1 (Hsa)
- Mmp2 (matrix metallopeptidase 2): marker via orthology, IEA based on MMP2 (Hsa)
- Cdkn1a (cyclin dependent kinase inhibitor 1A): marker via orthology, IEA based on CDKN1A (Hsa)
- Mmp9 (matrix metallopeptidase 9): marker via orthology, IEA based on MMP9 (Hsa)

Disease: cholesteatoma of middle ear
A mass of KERATIN-producing squamous EPITHELIUM that resembles an inverted (suck-in) bag of skin in the MIDDLE EAR. It arises from the eardrum (TYMPANIC MEMBRANE) and grows into the MIDDLE EAR causing erosion of EAR OSSICLES and MASTOID that contains the INNER EAR.
Identifier: DOID:10964
Synonyms: aural cholesteatoma; aural cholesteatomas; cholesteatoma of middle ear and/or mastoid; cholesteatoma of middle ear and mastoid; cholesteatoma of the middle ear; epidermosis of ear
Parent terms: is a middle ear disease; is a cholesteatoma
